microRNA set: GRB10
Species: Homo sapiens
Database: miEAA, NPInter mature

microRNAs (34):
- hsa-miR-1207-3p
- hsa-miR-1271-3p
- hsa-miR-128-3p
- hsa-miR-1297
- hsa-miR-1298-5p
- hsa-miR-1305
- hsa-miR-1323
- hsa-miR-140-3p
- hsa-miR-141-3p
- hsa-miR-145-3p
- hsa-miR-182-3p
- hsa-miR-221-3p
- hsa-miR-222-3p
- hsa-miR-26a-2-3p
- hsa-miR-26b-3p
- hsa-miR-3202
- hsa-miR-328-3p
- hsa-miR-4300
- hsa-miR-4465
- hsa-miR-515-3p
- hsa-miR-5195-3p
- hsa-miR-519e-3p
- hsa-miR-532-3p
- hsa-miR-548a-3p
- hsa-miR-548e-3p
- hsa-miR-548f-3p
- hsa-miR-548g-3p
- hsa-miR-548o-3p
- hsa-miR-548u
- hsa-miR-640
- hsa-miR-762
- hsa-miR-877-3p
- hsa-miR-920
- hsa-miR-96-5p
